Organism: Drosophila melanogaster
Source: FlyEnrichr library GO Biological Process GeneRIF Predicted zscore
Set type: genes predicted for the term from their co-expression with genes already linked to it

Genes (21):
Inx3, Wnt5, wls, exd, Prp40, pnut, shg, wg, Cbp80, Lam, XNP, Inx2, Cap-D2, Chro, arm, CtBP, rump, egg, pod1, Uba2, ihog

Gene set: positive regulation of hh target transcription factor activity (GO:0007228)
